asymmetric stem cell division (GO:0098722)
Caenorhabditis elegans, WormEnrichr library GO Biological Process 2018

Set type: genes annotated to a Gene Ontology biological process

Genes (12):
- par-1 (Serine/threonine-protein kinase par-1)
- gpc-1 (Guanine nucleotide-binding protein subunit gamma)
- egl-13 (HMG box domain-containing protein;Transcription factor egl-13)
- pig-1 (Maternal embryonic leucine zipper kinase)
- ham-1 (Stork-head box protein ham-1)
- sptf-3 (Specificity protein transcription factor 3)
- nmy-2 (Myosin-11)
- mop-25.2 (MO25-like protein 2)
- egl-44 (TEA domain-containing protein;Transcription enhancer factor-like protein egl-44)
- strd-1 (STE20-related kinase adapter protein strd-1)
- par-4 (Serine/threonine-protein kinase par-4)
- cnt-2 (Arf-GAP with ANK repeat and PH domain-containing protein cnt-2)
